Transcription factor: BCL11A (BCL11 transcription factor A)
Species: Homo sapiens
Database: ChEA3 tissue library, muscle
Content: genes co-expressed with the factor in samples of this tissue

Co-expressed genes (300):
FZD3, NOL4L, PCDHA5, EFNA5, RIT1, BEX3, SPINT2, MLLT3, ZNF738, MACROH2A1, SHH, BEX4, MIXL1, PLAG1, BEX1, PLD5, RP5-994D16.11, CXADR, PAQR8, PLSCR5, MYEF2, H3-3A, CH507-152C13.3, MIR1915HG, ARHGEF26,
SLC60A2P1, ABI2, SPATA17, PCDHA1, SOX2, RP11-24B13.2, GRIP1, RP11-113I24.1, RAX, RP11-354K4.1, KCNMB4, ASXL3, CRABP1, TGIF2, INPP5F, RP11-484L7.1, ZNF280B, USP51, LRRC4C, RGS16, CTPS2, TSPYL3, CXXC4, SCYL3, PARD6G,
OTX2, EXPH5, CCNI2, RP1-190J20.2, SPATA4, DCD, MMAB, RPS6P7, CHMP4C, SDC3, USP6NL, HTATSF1P1, RP11-290O12.1, UNC5D, MC4R, ARID3A, HNRNPA1P40, AP000619.5, ZC4H2, PPM1K, DRC11, PCYT1B, EPHA7, AC006509.7, PAX6,
RP11-344L13.1, RP11-179A10.2, ZNF333, VSX2, TBR1, PLEKHG4B, SRGAP1, EYA1, HOOK1, Z97634.3, PURG, WEE1, CACNB2, QPRT, STRBP, TMEM200C, ADGRL1, RPS23P8, LRRC1, GARIN2, ATF7IP2, NSUN7, RHD, RPS20P2, ALDH7A1,
B3GAT2, MATCAP2, POU4F2, AGPAT4, CELSR1, RPS20P35, IGF2BP1, KLHL7, SOX4, GPM6A, RP11-390K5.1, LHX2, PPP2R2B, TYR, MYADML, CRB1, ZNF397, MEX3A, GJC1, CAPN12, GPR63, RGS12, RP11-358L22.2, MYCN, ADD2,
VANGL2, TSPAN6, E2F5, AC016700.6, HAND2, OLIG3, FXYD6, CYFIP2, ANKRD13D, DSC2, TMEM178A, LRFN1, RUNX1T1, CACNA1C, ZNF711, CSAG1, HUNK, WASF1, SINHCAF, EZR, CEP41, MARCKSL1, TRIM24, DAAM1, DLG3,
SALL2, NOS1AP, TDRP, MTUS2, SLC30A3, NREP, KATNBL1P1, ROBO2, ZNF688, LEF1, CCDC34, STK26, IGSF3, FGFR2, HIC2, RAB3IP, RPL39P3, TMSB15A, RND2, MYO5B, DAPL1, RBM22P2, OR7E14P, PCDHA10, SERINC5,
RBPMS, SORD, PRKCZ, PHACTR3, RP11-694O4.1, COL4A5, GLCCI1, CDS1, HDHD3, RASL11B, STMN1, RP5-928E24.4, TUSC3, SH3GL3, RP11-761N21.2, WNK3, CSAG3, NAP1L3, INAVA, DCAF7, ARL5B, LRCH2, RIMS3, EFNB3, DSP,
HDAC2, RPL41P2, CORIN, NKD1, AKIRIN1, PTMA, LRATD2, PCDHB2, FAM241B, FGF19, DSG2, MAP3K9, GJD2, ARID1A, RP13-93L13.2, ANKRD18A, MTND2P7, SLC35D3, PCDH7, PCDHA3, PLEKHA8, RP11-567B20.2, KIAA1958, CCDC74BP1, CCNJL,
LYPD4, KCNIP4, PLEKHA5, MAGEA3, DNAJC6, RAPGEF4, LIPH, CMTM4, PCDHAC1, NSD3, SGPL1, MARK1, SCAMP5, SRCIN1, RNF43, TESMIN, STPG1, ICA1, MTND6P10, MTA3, SOX12, OLFM3, CSRP2, PTPRZ1, DPY19L2P1,
LRRC3, PDK3, PHF21B, FOXP1, ETNK1, RIMKLA, COL4A6, FAAH2, CIMAP3, KIF26B, CHRM3, RP11-350D17.3, CDC42BPG, ZNF286B, RP11-691N7.6, ARHGEF9, USP11, MACROH2A2, FEZF1, ITM2C, MAPRE1, YWHAZ, SOCS2, CTNND2, ZNF286A,
IGF2BP3, MSR1, CHKA, ZNF334, ETV1, FAM169A, FANCF, RP11-107P7.2, ANP32A, C1orf226, RP11-415I12.2, FARP1, EPB41L3, RBPMS2, SAMTOR, BEX2, RP11-1217F2.18, PAFAH1B3, RP11-328L11.1, GCNT2, SMARCA1, RHPN2, NECAB1, LDHB, RP11-154D6.2
